Disease: Charcot-Marie-Tooth disease type 1B
Species: Mus musculus
Database: Alliance of Genome Resources disease annotations
Description: A Charcot-Marie-Tooth disease type 1 that has material basis in heterozygous mutation in the gene encoding myelin protein zero (MPZ).
Identifier: DOID:0110152
Synonyms: Charcot-Marie-Tooth disease, autosomal dominant, with focally folded myelin sheaths, type 1B; Charcot-Marie-Tooth disease, demyelinating, type 1B; Charcot-Marie-Tooth disease, slow nerve conduction type, linked to Duffy; Charcot-Marie-Tooth disease, type 1B, with focally folded myelin sheaths; Charcot-Marie-Tooth disease, type IB; Charcot Marie Tooth neuropathy, type 1B
Parent terms: is a Charcot-Marie-Tooth disease type 1; is a autosomal dominant disease
Evidence codes: IEA electronic annotation; TAS traceable author statement

Associated genes (1):
- Mpz (myelin protein zero): implicated, TAS PMID:16495463; TAS (Mpz<tm1Msch>) PMID:7581451; TAS (Mpz<tm3.1Wra>) PMID:22689911; 5 more | implicated via orthology, IEA based on MPZ (Hsa)
